Organism: Homo sapiens
Source: ChEA3 tissue library, liver
Content: genes co-expressed with the factor in samples of this tissue

Co-expressed genes (300):
TTLL5, RNF150, CELF4, SLC30A4, MINAR2, EEF1A1P31, RNY4P13, TTI2, ENOX1, PTCH2, FFAR2, CCBE1, LRTM1, MSI1, CDH4, OR9Q1, GSTT4, ZNF354B, MICA, RP1-81D8.6, ABC7-42418200C9.1, ACVR2A, DAW1, AC008686.1, TRIM45,
DPPA4, SRGAP2B, MS4A2, ANKS1B, PDGFA, RP11-473P24.2, BAG4, MIR9-1HG, KLLN, PGBD4, FABP5P3, PPIE, ZSWIM1, RIC8B, KAT7, XYLT2, NCAM1, FKBP9P1, CHST5, EEF1A1P13, PPIAL4G, AC091493.1, NIFKP4, CTD-2036J7.1, CDH19,
CD47, WDR43, AC006499.5, AP3B2, TFAP2C, ZNF578, ST8SIA1, EMX2, EML2, HNRNPA1P54, RP1-34L19.1, FAM76A, OPRK1, RP11-556I14.3, TBR1, ELAVL3, KB-1980E6.2, RP5-964H19.2, AC018512.1, AC002429.5, TRIM38, SPATA17, RP11-428P16.3, GPATCH2, FANK1,
PTGIR, SCUBE1, AICDA, LMO3, RPS3AP46, MSX1, BROX, EFR3B, NOVA1, ZNF286B, RAF1P1, AP000925.2, MON1B, CRB1, RP11-113I24.1, CPEB1, DNAL1, CCNB3P1, RBM20, FCGR2A, MAPKBP1, OR1S2, ZBTB8B, GPALPP1, FBXO48,
GEMIN6, CCNG1P1, RP11-470B22.1, LCLAT1, POU2F1, DCD, C10orf67, LRP1B, RASA4, GCM1, DOCK7, EBF1, RP11-8L18.3, SAG, FGF8, RP11-354K4.1, FOXB1, ZNF527, NPM1P40, SLITRK2, ZNF638, CLASP1, ERCC4, RPL7L1P3, GPR85,
RIPPLY3, PPM1N, RP11-350G24.2, SFI1, BCL10, CNR2, WNT3, LILRB1, GSTA11P, HYAL4, HMCN1, NCSTNP1, RP11-123C21.2, MTHFD2P1, NABP1, NMD3, SCRG1, RP11-212F11.1, SOX11, SRGAP1, SLX4IP, CTD-2062F14.2, EFCAB3, USP27X, VDAC1P8,
CCR4, FMR1, RPL17P25, DNAJB5P1, AC006499.4, NAALADL2, RIT1, EFNA5, RP11-737O24.3, NEK10, ITGB3BP, PCDH9, DCUN1D3, LCOR, CTD-2579N5.4, ARL2BPP5, SAMD12, SENP7, TVP23CP1, TIAL1, LGI1, RP11-423E7.1, ADNP, EXPH5, DR1,
RP1-3E10.2, PDLIM3, MYO9A, BCDIN3D, MYOG, PCDH17, LRRC37A, DCAKD, RPL21P23, RAD54L2, ZNF285, RP11-49K24.9, DPP6, PCDHGB6, RIN2, RP11-1109M24.14, TCEANC2, AC096949.1, PIK3C3, AC104058.1, HSPE1P11, NDUFA3P2, FANCD2, UBE2D3P2, NPAS3,
RBBP4P1, AC006499.7, OR2G1P, NEK5, RPGRIP1, SENP2, RP11-9J18.1, DMXL2, RP11-1394O16.1, SUZ12P1, ZNF688, RP11-3J11.1, OR8B5P, IL1RAPL1, RP11-448K10.1, TRIM72, RP11-198M15.1, ZBED6, KCTD9P4, TSHR, SDC3, DOP1A, SBF2, FOXP2, POU2F3,
TTN, ZNF200, CFAP251, TPT1P12, KIAA1210, OR5I1, FDPSP3, RP11-375N15.1, WTIP, HMBOX1, DYNC2H1, RP11-10O17.1, NBEA, FGF23, MTHFD1P1, ANK3, TYRO3P, MEIOC, SYDE2, RP11-467I20.4, RP11-631M6.3, AL109923.1, GUCY1A2, WNT2B, RP3-453I5.2,
ZNF460, PXYLP1, AC006499.3, AC003080.4, AC096921.2, TMEM107, ZNF652, RLIMP1, RAD23BP2, SHISA9, ZNF519, GAN, RP11-477G18.1, HAUS2, RP11-484L7.1, NANOGP6, FGF18, MEIS2, TTC7B, RP5-1041C10.3, RP11-333E13.4, AC006499.1, BIRC6, EMP2, AC005077.7,
ACVR2B, FREM2, RPL21P135, MTRNR2L13, RP11-1J11.1, GTF2IP7, TET1, GABBR2, RIMBP3C, RREB1, GDPGP1, VWA8P1, ETFBKMT, ARIH1, RBPJ, SSH1, FAT3, COLEC12, RBMS3, CYP4A44P, SLC2A3P1, GANC, UBQLN3, RP11-16E23.4, RPL12P36

Transcription factor: ZNF462 (zinc finger protein 462)
